# MP:0005643 decreased dopamine level

Organism: Mus musculus
Source: Enrichr library MGI Mammalian Phenotype 2017
Set type: genes associated with a phenotype

Genes (31):
Ddc, Drd3, Esr2, Foxp2, Gjb6, Gpr37, Hipk2, Hprt1, Il6, Kcnj6, Mdk, Nenf, Nr4a2, Per1, Pink1, Pitx3, Plat, Prl, Ptger1, Pts, Slc18a2, Snca, Sorcs2, Spr, Sstr2,
Tgfb2, Th, Tnc, Tor1a, Ucp2, Vps35
